positive regulation of exit from mitosis
Homo sapiens, Gene Ontology annotations

Any process that activates or increases the rate of progression from anaphase/telophase (high mitotic CDK activity) to G1 (low mitotic CDK activity).

Identifier: GO:0031536
Synonyms: up regulation of exit from mitosis; up-regulation of exit from mitosis; upregulation of exit from mitosis
Parent terms: is a regulation of exit from mitosis; is a positive regulation of mitotic cell cycle phase transition
Regulates: positively regulates exit from mitosis
Aspect: biological process
Evidence codes: IEA electronic annotation; IMP mutant phenotype

Genes annotated directly (3):
- BIRC5 (baculoviral IAP repeat containing 5): involved in, IMP PMID:12805209
- TGFB1 (transforming growth factor beta 1): involved in, IEA
- UBE2C (ubiquitin conjugating enzyme E2 C): involved in, IMP PMID:9122200
